# thrombocytopenia-absent radius syndrome

Organism: Mus musculus
Source: Alliance of Genome Resources disease annotations
Evidence codes: IEA electronic annotation

A chromosomal deletion syndrome that is characterized by absence of the radius bone and platelet deficiency and bilateral absence of the radii with the presence of both thumbs and generally transient thrombocytopenia (less than 50 platelets/nL) and that has material basis in compound heterozygosity for a rare null mutation involving the RBM8A gene on chromosome 1q12 on 1 allele and 1 of 2 low-frequency noncoding single-nucleotide polymorphisms in RBM8A on the other.

Associated genes (1):
- Rbm8a (RNA binding motif protein 8a): implicated via orthology, IEA based on RBM8A (Hsa)

Identifier: DOID:14699
Synonyms: absent radii and thrombocytopenia; chromosome 1q21.1 deletion syndrome, 200-Kb; radial aplasia-amegakaryocytic thrombocytopenia; radial aplasia-thrombocytopenia syndrome; TAR; TAR syndrome
Parent terms: is a autosomal recessive disease; is a chromosomal deletion syndrome; is a thrombocytopenia; is a Congenital Upper Extremity Deformities
